# tudor

Organism: Homo sapiens
Source: Harmonizome dataset GeneRIF Biological Term Annotations
Set type: biological term
Association: gene-biological term associations from literature-supported statements describing functions of genes
Measurement: association by literature curation

Genes (23):
- ARID4A (AT-rich interaction domain 4A)
- COIL (coilin)
- CRB2 (crumbs cell polarity complex component 2)
- ERG (ETS transcription factor ERG)
- FXR1 (FMR1 autosomal homolog 1)
- FXR2 (FMR1 autosomal homolog 2)
- H3-4 (H3.4 histone, cluster member)
- H3C14 (H3 clustered histone 14)
- KDM4A (lysine demethylase 4A)
- PHF1 (PHD finger protein 1)
- PHF19 (PHD finger protein 19)
- PHF20 (PHD finger protein 20)
- PRMT1 (protein arginine methyltransferase 1)
- SCML2 (Scm polycomb group protein like 2)
- SMN1 (survival of motor neuron 1, telomeric)
- SMNDC1 (survival motor neuron domain containing 1)
- SND1 (staphylococcal nuclease and tudor domain containing 1)
- TDRD1 (tudor domain containing 1)
- TDRD3 (tudor domain containing 3)
- TDRKH (tudor and KH domain containing)
- TP53 (tumor protein p53)
- TP53BP1 (tumor protein p53 binding protein 1)
- UHRF1 (ubiquitin like with PHD and ring finger domains 1)
